Organism: Canis lupus familiaris
Source: Gene Ontology annotations
Aspect: biological process
Evidence codes: IEA electronic annotation

Genes annotated directly (2):
- RAMP1 (receptor activity modifying protein 1): involved in, IEA
- SCN11A (sodium voltage-gated channel alpha subunit 11): involved in, IEA

GO term: calcitonin gene-related peptide receptor signaling pathway
The series of molecular signals initiated by an extracellular calcitonin gene-related peptide (CGRP) combining with a calcitonin gene-related peptide receptor on the surface of the target cell. Calcitonin gene-related peptide receptors may form dimers, trimers or tetramers.
Identifier: GO:1990408
Synonyms: calcitonin-gene-related peptide receptor signaling pathway; calcitonin-gene-related polypeptide receptor signaling pathway; CGRP receptor signaling pathway
Parent terms: is a calcitonin family receptor signaling pathway
